Organism: Mus musculus
Source: Gene Ontology annotations
Aspect: biological process
Evidence codes: IBA biological aspect of ancestor; IDA direct assay; IEA electronic annotation; IGI genetic interaction; IMP mutant phenotype; ISO sequence orthology; ISS sequence or structural similarity; NAS non-traceable author statement

Genes annotated directly (77):
- Fosl2 (fos-like antigen 2): acts upstream of or within, IMP PMID:15509771
- Bbs2 (Bardet-Biedl syndrome 2): acts upstream of or within, IMP PMID:19195025
- Ddrgk1 (DDRGK domain containing 1): involved in, IMP PMID:28263186; IBA; IEA; ISO
- Cr2 (complement receptor 2): acts upstream of or within, IGI with Cfh (has input Cfh) PMID:19828624
- Mkks (McKusick-Kaufman syndrome): acts upstream of or within, IMP (results in development of tibia) PMID:19195025; IMP (results in development of articular cartilage) PMID:19195025
- Hoxb3 (homeobox B3): acts upstream of or within, IGI with Hoxa3 (results in development of hyoid) PMID:9441667; IGI with Hoxa3 (results in development of cricoid cartilage) PMID:9441667; IGI with Hoxa3 (results in development of thyroid cartilage) PMID:9441667; IGI with Hoxd3 (results in development of hyoid) PMID:9441667; 2 more
- Zeb1 (zinc finger E-box binding homeobox 1): acts upstream of or within, IMP (results in development of nasal septum) PMID:9389660; IMP (results in development of Meckel's cartilage) PMID:9389660
- Sox9 (SRY (sex determining region Y)-box 9): acts upstream of or within, IMP (results in development of trachea cartilaginous ring) PMID:11371614 | involved in, IDA PMID:15529345; IMP PMID:28263186; IEA
- Gnas (GNAS complex locus): acts upstream of or within, IMP (results in development of Meckel's cartilage) PMID:15797856
- Col10a1 (collagen, type X, alpha 1): involved in, ISO; IEA
- Mir140 (microRNA 140): acts upstream of or within, IMP PMID:20466812
- Hyal2 (hyaluronoglucosaminidase 2): involved in, ISS; IEA
- Tgfbr2 (transforming growth factor, beta receptor II): involved in, IMP PMID:18498113
- Nr5a2 (nuclear receptor subfamily 5, group A, member 2): involved in, IMP PMID:36905926
- Pitx1 (paired-like homeodomain transcription factor 1): acts upstream of or within, IMP PMID:10101115
- Prrx2 (paired related homeobox 2): acts upstream of or within, IGI with Prrx1 (results in development of Meckel's cartilage) PMID:9876178
- Il17f (interleukin 17F): involved in, IEA; ISO
- Fbxw4 (F-box and WD-40 domain protein 4): acts upstream of or within, IMP PMID:9733575
- Prrx1 (paired related homeobox 1): acts upstream of or within, IMP (results in development of Meckel's cartilage) PMID:7758948; IMP (results in development of chondrocranium) PMID:7758948; IMP (results in development of radius-ulna cartilage condensation) PMID:7758948; IMP (results in development of tibia-fibula pre-cartilage condensation) PMID:7758948; 2 more
- Pax7 (paired box 7): acts upstream of or within, IMP (results in development of nasal capsule) PMID:8631261
- Ift80 (intraflagellar transport 80): acts upstream of or within, IMP PMID:32227389
- Scx (scleraxis scleraxis bHLH transcription factor): involved in, NAS PMID:19828133
- Chsy1 (chondroitin sulfate synthase 1): acts upstream of or within, IMP (results in development of skeleton) PMID:22280990
- Ctdspl2 (CTD small phosphatase like 2): involved in, IMP PMID:38886174
- Snorc (secondary ossification center associated regulator of chondrocyte maturation): involved in, IMP PMID:28323137; IEA
- Sulf2 (sulfatase 2): involved in, IMP PMID:20479257
- Hif1a (hypoxia inducible factor 1, alpha subunit): acts upstream of or within, IMP PMID:11691837
- Bmpr1a (bone morphogenetic protein receptor, type 1A): acts upstream of or within, IMP (results in development of articular cartilage) PMID:15492776
- Hoxd3 (homeobox D3): acts upstream of or within, IGI with Hoxa3 (results in development of hyoid) PMID:9441667; IGI with Hoxa3 (results in development of cricoid cartilage) PMID:9441667; IGI with Hoxa3 (results in development of thyroid cartilage) PMID:9441667; IGI with Hoxb3 (results in development of hyoid) PMID:9441667; 2 more | involved in, IEA
- Csgalnact1 (chondroitin sulfate N-acetylgalactosaminyltransferase 1): acts upstream of or within, IMP (results in development of cartilage) PMID:20812917
- Ihh (Indian hedgehog): acts upstream of or within, IMP PMID:17191253 | involved in, ISO
- Col11a2 (collagen, type XI, alpha 2): involved in, IBA; IEA; ISO
- Matn3 (matrilin 3): acts upstream of or within, IMP PMID:23951406
- Npr2 (natriuretic peptide receptor 2): involved in, IMP PMID:15722353; IMP PMID:17728275
- Nfatc2 (nuclear factor of activated T cells, cytoplasmic, calcineurin dependent 2): involved in, IMP PMID:10620601; IEA; ISO
- Fgfr3 (fibroblast growth factor receptor 3): acts upstream of or within, IMP PMID:15781473 | involved in, IEA
- Creb3l2 (cAMP responsive element binding protein 3-like 2): involved in, IMP PMID:19767744
- Zbtb7a (zinc finger and BTB domain containing 7a): involved in, NAS PMID:15337766
- Col2a1 (collagen, type II, alpha 1): acts upstream of or within, IMP (results in development of Meckel's cartilage) PMID:10100048; IMP (results in development of otic cartilage) PMID:10100048; IMP (results in development of articular cartilage) PMID:11171689; IMP (results in development of intervertebral disc) PMID:11680679; 7 more
- Sox5 (SRY (sex determining region Y)-box 5): acts upstream of or within, IGI with Sox6 (results in development of thoracic vertebral cartilage condensation) PMID:15634692 | involved in, IDA PMID:15529345; IMP PMID:26150426
- Sfrp2 (secreted frizzled-related protein 2): acts upstream of or within, IMP PMID:18729207
- Hoxc4 (homeobox C4): acts upstream of or within, IMP (results in development of xiphoid cartilage) PMID:8626021
- Smad1 (SMAD family member 1): acts upstream of or within, IGI with Smad5 PMID:19224984; IGI with Smad9 PMID:19224984
- Wnt7a (WNT family member 7A): involved in, IDA PMID:16826533
- Ep300 (E1A binding protein p300): involved in, NAS PMID:19828133
- Cfh (complement component factor h): acts upstream of or within, IGI with Cr2 (has input Cr2) PMID:19828624
- Itgb8 (integrin beta 8): involved in, IEA; ISO
- Comp: acts upstream of or within, IMP PMID:17588960; IGI with Col9a1 PMID:18191556; IMP PMID:23951406
- Hes5 (hes family bHLH transcription factor 5): involved in, IMP PMID:17093926; IEA; ISO
- Col3a1 (collagen, type III, alpha 1): involved in, IMP PMID:31655293
- Msx2 (msh homeobox 2): acts upstream of or within, IMP PMID:10742104; IMP PMID:11668602 | involved in, ISO
- Edn1 (endothelin 1): acts upstream of or within, IMP (results in development of Meckel's cartilage) PMID:8152482
- Dlx2 (distal-less homeobox 2): acts upstream of or within, IMP (results in development of incus cartilage condensation) PMID:7590232; IMP (results in development of stapes cartilage condensation) PMID:7590232; IMP (results in development of basisphenoid cartilage condensation) PMID:7590232
- Hoxa3 (homeobox A3): acts upstream of or within, IGI with Hoxb3 (results in development of hyoid) PMID:9441667; IGI with Hoxb3 (results in development of cricoid cartilage) PMID:9441667; IGI with Hoxb3 (results in development of thyroid cartilage) PMID:9441667; IGI with Hoxd3 (results in development of hyoid) PMID:9441667; 2 more | involved in, IEA
- Col9a1 (collagen, type IX, alpha 1): acts upstream of or within, IMP (results in development of knee mesenchyme) PMID:11680679; IGI with Comp PMID:18191556
- Atp7a (ATPase, copper transporting, alpha polypeptide): acts upstream of or within, IMP (results in development of cartilaginous joint) PMID:8895222
- Col6a1 (collagen, type VI, alpha 1): acts upstream of or within, IMP PMID:19248115; IMP PMID:22448243
- Sulf1 (sulfatase 1): involved in, IMP PMID:20479257
- Chst11 (carbohydrate sulfotransferase 11): acts upstream of or within, IMP PMID:16079159
- Satb2 (special AT-rich sequence binding protein 2): acts upstream of or within, IMP (results in development of thyroid cartilage) PMID:16751105
- Sox6 (SRY (sex determining region Y)-box 6): acts upstream of or within, IGI with Sox5 (results in development of thoracic vertebral cartilage condensation) PMID:15634692 | involved in, IDA PMID:15529345; IMP PMID:26150426
- Col11a1 (collagen, type XI, alpha 1): acts upstream of or within, IMP (results in development of rib) PMID:4100752; IMP (results in development of cartilage) PMID:4100752; IMP (results in development of long bone epiphysis) PMID:4100752; IMP (results in development of trachea cartilage) PMID:4110409; 3 more
- Smad9 (SMAD family member 9): acts upstream of or within, IGI with Smad1 PMID:19224984; IGI with Smad5 PMID:19224984
- Gata3 (GATA binding protein 3): involved in, IMP PMID:29247144
- Zbtb16 (zinc finger and BTB domain containing 16): involved in, ISO
- Smpd3 (sphingomyelin phosphodiesterase 3, neutral): acts upstream of or within, IMP PMID:17591962; IDA PMID:27325675
- Hyal1 (hyaluronoglucosaminidase 1): involved in, ISS; IEA
- Errfi1 (ERBB receptor feedback inhibitor 1): acts upstream of or within, IMP PMID:24550287
- Nfia (nuclear factor I/A): involved in, IMP PMID:29247144
- Adgrg6 (adhesion G protein-coupled receptor G6): involved in, IMP PMID:25954032
- Dicer1 (dicer 1, ribonuclease type III): acts upstream of or within, IMP PMID:21098571
- Enpp1 (ectonucleotide pyrophosphatase/phosphodiesterase 1): involved in, IMP (occurs in stromal cell of bone marrow) PMID:15625282; IMP (occurs in intervertebral disc) PMID:24770645; IMP (occurs in skeletal joint) PMID:25260930
- Bbs1 (Bardet-Biedl syndrome 1): acts upstream of or within, IMP (results in development of tibia) PMID:19195025; IMP (results in development of articular cartilage) PMID:19195025
- Mapk3 (mitogen-activated protein kinase 3): acts upstream of or within, IDA (results in development of forelimb) PMID:17644814
- Smad5 (SMAD family member 5): acts upstream of or within, IGI with Smad1 PMID:19224984; IGI with Smad9 PMID:19224984
- Esrra (estrogen related receptor, alpha): involved in, ISO
- Trip11 (thyroid hormone receptor interactor 11): involved in, IEA; ISO

Genes annotated directly: involved in, IEA (8):
Hyal3, Shox2, Pkd1, Uncx, Evc, Acan, Timp1, Lum

Further genes annotated to more specific terms (103):
Prkca Rarb Rspo2 Slc26a2 Hmga2 Fgf4 Cytl1 Zmpste24 Gpld1 Tgfb1 Osr1 Mycn Bmp2 Ccn2 Runx3 Cst5 Fgf9 Tgfbi Rb1 Mapk14 Hoxa5 Snx19 Fgf2 Hoxd11 Adamts17
Ogn Mustn1 Nfib Thbs3 Tgfb2 Lrp6 Ext1 Mex3c Ecm1 Nppc Mia3 Epyc Runx1 Hand1 Mef2d Hoxa11 Ccn3 Mmp13 Gli2 Ror2 Serpinh1 Wnt2b Wnt10b Col27a1 Stc1
Pth1r Otor Fgf18 Optc Bpnt2 Slc39a14 Hspg2 Cbs Thra Poc1a Bmpr1b Adamts7 Eif2ak3 Rarg Ccn1 Bgn Thbs1 Agrn Fgf6 Atf2 Bmp4 Trpv4 Gusb Scube2 Hand2
Arid5a Fgfr1 Snai1 Osr2 Adamts12 Barx2 Wnt7b Gdf5 Trps1 Six2 Col1a1 Snai2 Sik3 Msx1 Srf Galnt3 Wnt5b Matn1 Pbxip1 Axin2 Rara Bmpr2 Cer1 Dspp Mef2c
Tlr4 Myf5 Runx2

GO term: cartilage development
The process whose specific outcome is the progression of a cartilage element over time, from its formation to the mature structure. Cartilage elements are skeletal elements that consist of connective tissue dominated by extracellular matrix containing collagen type II and large amounts of proteoglycan, particularly chondroitin sulfate.
Identifier: GO:0051216
Synonyms: cartilage biogenesis; cartilage biosynthesis; cartilage element development; cartilage formation; cartilage organ development; chondrogenesis
Parent terms: is a animal organ development; part of skeletal system development; part of connective tissue development
Child terms with annotated genes: cartilage condensation (22); chondrocyte differentiation (87); cartilage development involved in endochondral bone morphogenesis (41); bronchus cartilage development (2); trachea cartilage development (8); cartilage morphogenesis (14); chondroblast differentiation (5); articular cartilage development (9)
